AMPD3
Homo sapiens, miEAA, miRTarBase mature

microRNAs (27):
- hsa-miR-3143
- hsa-miR-3151-5p
- hsa-miR-335-5p
- hsa-miR-4265
- hsa-miR-4296
- hsa-miR-4322
- hsa-miR-4447
- hsa-miR-4472
- hsa-miR-491-5p
- hsa-miR-543
- hsa-miR-548ac
- hsa-miR-548ae-3p
- hsa-miR-548ah-3p
- hsa-miR-548aj-3p
- hsa-miR-548am-3p
- hsa-miR-548aq-3p
- hsa-miR-548bb-3p
- hsa-miR-548d-3p
- hsa-miR-548h-3p
- hsa-miR-548j-3p
- hsa-miR-548x-3p
- hsa-miR-548z
- hsa-miR-6742-5p
- hsa-miR-6759-5p
- hsa-miR-6796-5p
- hsa-miR-7975
- hsa-miR-8485
